# neurodevelopmental disorder with dysmorphic facies and distal limb anomalies

Organism: Caenorhabditis elegans
Source: Alliance of Genome Resources disease annotations
Evidence codes: IEA electronic annotation

An autosomal dominant intellectual developmental disorder characterized by developmental delay, intellectual disability, speech delay, postnatal microcephaly, and dysmorphic features that has material basis in heterozygous mutation in the BPTF gene on chromosome 17q24.2.

Associated genes (1):
- nurf-1 (Bromo domain-containing protein;Bromodomain-containing protein;DDT domain-containing protein;Nucleosome-remodeling factor subunit NURF301;Nucleosome-remodeling factor subunit NURF301-like): implicated via orthology, IEA based on BPTF (Hsa), Bptf (Mmu)

Identifier: DOID:0070514
Synonyms: NEDDFL
Parent terms: is a autosomal dominant intellectual developmental disorder
